Organism: Homo sapiens
Source: Harmonizome dataset HMDB Metabolites of Enzymes
Set type: metabolite
Association: protein-metabolite associations by manual literature curation
Measurement: association by literature curation

Genes (34):
LIPF, APOE, CD36, APOA1, MTTP, DGAT2, P4HB, LIPA, CES1, PNPLA4, MOGAT1, APOC3, PNLIPRP1, CPT2, LPL, MOGAT2, APOA4, LIPE, PNPLA3, DGAT1, CPT1A, PLB1, APOA5, SLC27A1, MGLL,
CETP, PNLIP, CPT1B, LIPC, PNLIPRP2, CEL, LIPG, APOB, MOGAT3

Gene set: TG(20:2n6/15:0/22:5(7Z,10Z,13Z,16Z,19Z))
Link: http://www.hmdb.ca/metabolites/HMDB53287
